# oxidoreductase activity, acting on a sulfur group of donors, disulfide as acceptor

Organism: Sus scrofa
Source: Gene Ontology annotations
Aspect: molecular function
Evidence codes: IEA electronic annotation; ISS sequence or structural similarity

Catalysis of an oxidation-reduction (redox) reaction in which a sulfur-containing group acts as a hydrogen or electron donor and reduces disulfide.

Genes annotated directly (4):
- DNAJC10 (DnaJ heat shock protein family (Hsp40) member C10): enables, IEA
- IFI30 (IFI30 lysosomal thiol reductase): enables, IEA; ISS
- MSRB2 (methionine sulfoxide reductase B2): enables, IEA
- MSRB3 (methionine sulfoxide reductase B3): enables, IEA

Further genes annotated to more specific terms (4):
CLIC3, MSRA, MSRB1, TXNDC12

Identifier: GO:0016671
Synonyms: oxidoreductase activity, acting on sulphur group of donors, disulphide as acceptor
Parent terms: is a oxidoreductase activity, acting on a sulfur group of donors
Child terms with annotated genes: peptide-methionine (S)-S-oxide reductase activity (1); protein-disulfide reductase (glutathione) activity (3); peptide-methionine (R)-S-oxide reductase activity (3); L-methionine (S)-S-oxide reductase activity (1); L-methionine (R)-S-oxide reductase activity (3)
